ZNF749 (zinc finger protein 749)
Homo sapiens, ChEA3 tissue library, innate immunity

Content: genes co-expressed with the factor in samples of this tissue

Co-expressed genes (300):
RP11-715J22.1, TNFRSF17, HNRNPA3P8, RP11-546B8.5, RPS4XP7, RP1-140J1.4, RP3-340B19.2, TMEM177, RP11-941H19.2, RPL18AP16, MRPS18B, WDR89, KARS1P1, RPL37AP8, RP11-812I20.2, NLE1, XXYAC-YRM2136_A.2, RP1-89D4.1, HNRNPA1P22, RP11-586D5.3, TRBJ2-3, RP11-471B18.1, RPL27AP5, OR2L13, ABC7-42391500H16.4,
RP11-20O24.1, YARS2, RP11-546B8.1, RPL12P12, IGLV5-37, RPL10AP3, RPL3P8, RP11-162A23.5, CTD-2015H6.2, IGLV4-3, AC008155.1, ST6GALNAC1, TRBV15, TM4SF5, RP13-926M18.1, RP11-483K5.2, RPL23AP57, CTD-2377D24.2, RP11-554D14.4, FCRL4, RPS10P27, LUZP6, RP13-235E23.1, RPL23AP95, CTD-2666L21.3,
RP11-555K12.2, RPS15AP24, RP11-368M16.9, RPSAP66, RP11-555K12.1, TRBV30, POLR1B, RPL3P1, RPSAP4, RP11-80I15.1, RRP9, RP1-15D7.1, RPSAP24, RPLP0P7, NME2P1, RP11-366M4.17, RP11-465N4.2, CTD-3105H18.5, EEF1B2P5, RP4-575N6.2, RP13-824C8.2, TRBV7-8, TP53TG3D, RPLP0, RPS3,
RPS18, RP11-321A17.3, AC013404.1, RP11-255I10.1, NPM1P18, IGLJ3, IGHV1OR15-1, RP11-294C11.4, RP4-612B18.1, RPS15AP12, RP11-364M6.1, RPS15AP5, TRAV35, RP11-436H11.1, IGLV3-24, RPS18P13, RPS15AP11, UMPS, EEF1B2P6, CTD-2375G15.1, AC079922.2, CCT7, IGLVI-70, DBF4P1, RPL29P11,
DNAJC19, RP11-863K10.4, AC005480.1, AC007969.4, RPL7AP8, RPS12, RPS4XP13, AC018463.5, TRIM60P14, ADSL, SNRNP40, CXCR6, RP11-301A5.2, AC024082.4, CTD-2012J19.2, RPS5, CTC-512J14.1, RPS23P10, RP11-793K1.1, CTC-550B14.1, AC023449.2, RP11-267M23.6, RPS8P10, RPL5P28, RP11-487I5.4,
MRPS27, RP5-882O7.4, LETMD1, RPS26P13, NXT1, AL109927.1, RP11-415K20.1, HNRNPA1P20, RPL23AP83, PNPLA5, RPL37P1, VPREB3, RP11-389O22.5, ZNF256, DNAJC19P9, HNRNPA1P38, RPS15AP40, RP4-717I23.2, RP11-54O7.10, AC079354.6, RP11-591L14.1, RP11-497K15.1, RPL11P5, NPM3, CTA-440B3.1,
RP11-300D11.3, CTB-47B11.1, RPL23AP15, RPS15AP38, AC079781.7, RP11-613M5.1, RPL10A, AC074117.13, RP11-458F8.3, RPSAP61, RPL21P111, TRBV12-5, AC016691.2, RP11-851M3.1, AC005229.7, RPSAP7, RP11-24H1.1, RPL37P23, RACK1, RP3-334F4.2, RPL37AP1, AC010894.4, RP11-693J15.3, RP11-676F20.2, BTF3P14,
RP11-618K16.4, TRBV13, IGHV1OR15-3, AIMP2, CTD-2282P23.1, CTD-2339M3.1, AC008280.3, NCOR1P2, RPL18AP8, TMSB10P2, RPL36AP29, RP11-510I21.1, RP11-30K9.7, RP11-96L14.7, ZNF586, RPL35AP19, RP11-159H3.1, PHB2P1, RP11-141C7.5, CTD-2530H12.5, RPS10P21, IGLV1-36, RP3-466I7.1, RP11-12M9.3, AC007229.3,
RP11-45P15.2, AC013429.5, RP11-448N11.2, NUP37, RP11-254A17.1, TRBV7-6, TMEM156, UQCC6, RPL35AP15, RP11-108B14.4, RPSAP54, AC004383.3, FAM27B, TOMM22P5, H1-1, GAPDHP19, RP11-423H2.1, RPL9P5, RP11-215A21.2, OR2T35, RP11-346C16.1, RP11-546M4.1, RPS10P20, NPM1P22, RP11-156F23.2,
RPL7P9, ABCF2, RPS26P2, LCN10, RPS24P18, CENPL, RP11-170L3.5, EIF3KP2, RP11-451M19.2, NHP2, RP11-297B17.2, URB2, PHF5A, RP11-529G21.3, RP11-112N23.1, RP11-365F18.1, ATP6V0E1P2, RP11-983G14.3, PPIL1, MEIG1, RP11-259F16.3, NUP35, WI2-89927D4.1, NOB1, RPSAP15,
AC084290.2, HPDL, RPL12P33, RPS12P2, RPS12P26, CTD-2550O8.7, CTD-2575K13.6, RPL7, AC005758.1, RPSA2, ZIK1, RP11-11C20.1, RPL21P42, PTPRCAP, RP11-570G20.1, RP3-455J7.3, MYL6P1, RP11-85G20.1, RP11-592N21.1, RP11-220I1.4, HMGB1P11, PPIAP11, EEF1A1P42, AC093142.2, EXOSC3P1,
RP1-278E11.3, RPS18P1, RPSAP46, RPSAP69, MED20, CTA-242H14.1, TRBV19, RP1-22N22.1, RPS26P31, AIMP1, STAMBPL1, UBIAD1, RP5-966M1.7, CTB-47B8.1, AC009120.8, RP3-507I15.1, MRPL50, AC009474.2, RPSA, RP11-77O7.1, RPL36AP51, RP11-445P17.5, WARS2, FAM185BP, AC138649.1
